rDNA heterochromatin (GO:0033553)
Saccharomyces cerevisiae, YeastEnrichr library GO Cellular Component 2018

Set type: genes annotated to a Gene Ontology cellular component

Genes (12):
- SPT5 (transcription elongation factor SPT5)
- SPT4 (transcription elongation factor SPT4)
- HST4 (NAD-dependent histone deacetylase HST4)
- HMO1 (Hmo1p)
- UTP10 (snoRNA-binding rRNA-processing protein UTP10)
- UTP5 (Utp5p)
- UTP15 (snoRNA-binding rRNA-processing protein UTP15)
- NAN1 (Nan1p)
- NSI1 (Nsi1p)
- UTP8 (Utp8p)
- UTP9 (Utp9p)
- FOB1 (replication fork barrier binding protein FOB1)
